GO term: positive regulation of transcription elongation by RNA polymerase II
Species: Xenopus tropicalis
Database: Gene Ontology annotations
Description: Any process that activates or increases the frequency, rate or extent of transcription elongation, the extension of an RNA molecule after transcription initiation and promoter clearance by the addition of ribonucleotides, catalyzed by RNA polymerase II.
Identifier: GO:0032968
Synonyms: positive regulation of RNA elongation from RNA polymerase II promoter; positive regulation of transcription elongation from RNA polymerase II promoter
Parent terms: is a positive regulation of DNA-templated transcription, elongation; is a regulation of transcription elongation by RNA polymerase II; is a positive regulation of transcription by RNA polymerase II
Regulates: positively regulates transcription elongation by RNA polymerase II
Aspect: biological process
Evidence codes: IBA biological aspect of ancestor; IEA electronic annotation; ISS sequence or structural similarity

Genes annotated directly (5):
- gtf2f1 (general transcription factor IIF subunit 1): acts upstream of or within, IEA
- btbd18 (BTB domain containing 18): acts upstream of or within, IEA
- tox4 (TOX high mobility group box family member 4): acts upstream of or within, ISS
- cdk9 (cyclin-dependent kinase 9): acts upstream of or within, ISS
- wdr82 (WD repeat domain 82): acts upstream of or within, ISS

Genes annotated directly: involved in, IBA (8):
- cdc73 (cell division cycle 73)
- cdk12 (cyclin-dependent kinase 12)
- cdk13 (cyclin-dependent kinase 13)
- ell (elongation factor RNA polymerase II)
- ell2 (elongation factor, RNA polymerase II 2)
- ell3 (elongation factor RNA polymerase II-like 3)
- leo1 (LEO1 homolog, Paf1/RNA polymerase II complex component)
- ocel1.2 (occludin/ELL domain containing 1 gene 2)
